microRNA set: CA5B
Species: Homo sapiens
Database: miEAA, miRTarBase mature

microRNAs (18):
hsa-miR-1292-3p, hsa-miR-7703, hsa-miR-542-3p, hsa-miR-124-3p, hsa-let-7e-5p, hsa-miR-3940-3p, hsa-miR-335-5p, hsa-miR-508-5p, hsa-miR-6849-3p, hsa-miR-142-3p, hsa-miR-6512-3p, hsa-miR-4793-3p, hsa-miR-2277-3p, hsa-miR-6720-5p, hsa-miR-4662a-5p, hsa-miR-4252, hsa-miR-766-3p, hsa-miR-92a-3p
